hemochromatosis type 4
Xenopus laevis, Alliance of Genome Resources disease annotations

A hemochromatosis that has material basis in heterozygous mutation in the SLC40A1 gene on chromosome 2q32.

Identifier: DOID:0111028
Synonyms: autosomal dominant hereditary hemochromatosis; ferroportin disease; hemochromatosis, autosomal dominant; hemochromatosis due to defect in ferroportin; HFE4
Parent terms: is a hemochromatosis
Evidence codes: IEA electronic annotation

Associated genes (2):
- slc40a1.S (solute carrier family 40 (iron-regulated transporter), member 1 S homeolog): implicated via orthology, IEA based on SLC40A1 (Hsa)
- slc40a1.L (solute carrier family 40 (iron-regulated transporter), member 1 L homeolog): implicated via orthology, IEA based on SLC40A1 (Hsa)
